Gene set: 17096850-TableS3
Species: Homo sapiens
Database: Harmonizome dataset GeneSigDB Published Gene Signatures
Study: PMID:17096850
Link: http://genesigdb.org/genesigdb/signaturedetail.jsp?signatureId=17096850-TableS3
Set type: PubMedID
Association: gene-PubMedID associations by PubMedID of publication reporting gene signature
Measurement: association by data aggregation

Genes (129):
ADCY9, ADGRE1, ADGRG1, ADORA1, AMFR, APLP2, ARAF, ARF4, ARHGAP29, ARHGAP45, ARHGDIB, ARL2, ARRB2, ATP2C1, BCL10, BCR, BRAF, CAMK2G, CC2D1A, CD59, CDS1, CHUK, CREM, CSNK2B, CTNNBIP1,
CTR9, DAPP1, DDR1, DEF8, DGKD, DIXDC1, DKK1, DLL3, DPYSL3, DYNC1LI1, EGFR, EXT2, FKBP8, FYN, GABRA5, GNA15, GNAI3, GNAS, GPR87, GPRC5C, GRB14, GRK2, GTPBP1, HCAR3, HMOX1,
HS1BP3, IDE, IGBP1, IGFBP4, IL15, IL15RA, IL27RA, INSL4, IRS2, ITGA6, ITGAE, JAG2, KLRG1, LAMA3, LANCL1, LGALS3BP, LPAR6, MAP2K4, MAP2K6, MAP3K5, MAPK11, MAPK13, MAPK14, MMS19, NCF4,
NEDD9, NR4A1, NR4A2, NUDT4, OPN3, PDCD11, PDE10A, PDE1C, PIK3C2B, PIK3CA, PKN2, PLCB4, PRDM4, PRKCD, PRKCH, PRKD1, PRKD2, PTGES3, RAB17, RAB22A, RAB25, RAB31, RAB36, RAB3B, RAB40B,
RAB8A, RACK1, RALBP1, RASA1, RASSF2, RGL2, RGS19, RHOB, RND1, RSU1, RYK, SMAD2, SMURF2, SNX17, SNX5, SRC, SRF, STAP2, STAT4, TFG, TIAM1, TMED1, TNFRSF1A, TNFRSF21, TRIM38,
TULP3, VOPP1, WNK1, YES1
